Organism: Mus musculus
Source: Enrichr library TargetScan microRNA 2017
Set type: predicted targets of a microRNA
Resource: http://www.targetscan.org/

Genes (1844):
A1cf, Aadat, Aak1, Abat, Abca1, Abca13, Abcb8, Abcc12, Abcc5, Abhd13, Abi2, Abi3bp, Abl2, Acbd4, Acp3, Acsl4, Acsl6, Acss1, Actc1, Acvr1c, Adam22, Adam7, Adamts14, Adamts5, Adamts6,
Adarb1, Adarb2, Adcy6, Adcyap1, Adgrd1, Adgrg2, Adgrg6, ADH1B, Ado, Adpgk, Adprhl1, Aebp2, Afdn, Aff2, Aff3, Aff4, Agfg1, Agl, Agmo, Agps, Agtr1a, Ahcyl2, Ahsa2, Aida, Aifm2,
Aipl1, Ak4, Akirin1, Aldh1a3, Aldh1b1, Aldh1l1, Aldh3a2, Aldh8a1, Aldob, Alg1, Alg10, Alkbh5, Alpk2, Amdhd2, Amer1, Amigo2, Ammecr1, Amot, Amph, Angel1, Angpt1, Angptl1, Angptl4, Ankdd1a, Ankib1,
Ankrd12, Ankrd13c, Ankrd22, Ankrd26, Ankrd33b, Ankrd34b, Ankrd40, Ankrd45, Ankrd50, Ankub1, Antxr2, Anxa4, Anxa8, ANXA8L1, Ap1b1, Ap1g1, Ap2b1, Apba1, Api5, Appbp2, Appl1, Aqp4, Arel1, Arfip1, Arg2,
Arhgap12, Arhgap26, Arhgef10, Arhgef12, Arhgef6, Arid3b, Arl13b, Arl15, Armc1, Armc8, ARMCX5-GPRASP2, ARPC4-TTLL3, Arpp19, Arrb1, Arrdc2, Arrdc3, Arsb, Arsj, Asah1, Asap1, Asap2, Asb1, Asb7, Ascc3, Asph,
Asxl3, Atf7, Atg14, Atoh8, Atp10b, Atp11c, Atp1a2, Atp1b4, Atp2b1, Atp5mc3, Atp5mg, Atp6v0d2, Atp8b3, Atp9a, Atrn, Atxn1l, Atxn7, Atxn7l1, Awat1, B3gnt9, Baalc, Bahcc1, Bambi, Baz1a, Bbs10,
Bbs12, Bbx, Bcap29, Bcl2l13, Bcl2l15, Bclaf1, Bclaf3, Bcr, Bdnf, Bend3, Bend4, Bex4, Bfar, Bhlhb9, Bhmt, Bhmt2, Bicd1, Bicd2, Bicral, Blnk, Bloc1s2, Bltp3a, Bltp3b, Bmf, Bmp2,
Bmp3, Bmpr2, Bnc2, BOD1L1, Bola2, BOLA2B, Boll, Bpnt2, Brcc3, Brd9, Brip1, Brms1l, Brwd1, Brwd3, Btbd1, Btla, Bzw1, C10ORF82, C11ORF45, C11ORF87, C11ORF95, C12ORF29, C14ORF119, C15ORF39, C15ORF41,
C15ORF52, C15ORF59, C16ORF52, C16ORF54, C17ORF102, C17ORF58, C18ORF25, C19ORF57, C1ORF115, C1ORF116, C1ORF162, C1qtnf7, C21ORF62, C2ORF88, C3ORF14, C4ORF46, C5ORF30, C5ORF51, C5ORF63, C5ORF64, C6, C6ORF120, C6ORF99, C8ORF34, C8ORF82,
Ca2, Ca7, Ca8, Cacna1b, Cacna1c, Cacna1e, Cacna1i, Cacna2d3, Cacnb4, Cacng2, Cacng3, Cacng4, Cacul1, Cadm2, Calca, Calcr, Caln1, Camk2d, Camkk1, Camkk2, Capn6, Cask, Casp12, Casp2, Castor2,
Cav2, Cbl, Cbln4, Cbx5, Cbx6, Ccbe1, Ccdc186, Ccdc198, Ccdc43, Ccdc50, Ccdc86, Ccdc89, Ccdc92, Ccl1, Ccnd2, Ccnj, Ccnjl, Ccr3, Ccr5, Ccsap, Ccser1, Cd28, Cd2ap, Cd4, Cd44,
Cd47, Cd81, Cd82, Cd83, Cd9, Cdc14b, Cdc27, Cdc42, Cdc42ep3, Cdc42se2, Cdc50b, Cdc7, Cdc73, Cdca3, Cdh12, Cdh6, Cdk12, Cdk17, Cdk2, Cdk2ap1, Cdk6, Cdkal1, Cdon, Cdrt4, Cds1,
Cds2, Cecr2, Cep170, Cep41, Cep68, Cerk, Cers6, Cfap97, Cfl2, Cgn, Cgnl1, Chchd3, Chd9, Chl1, Chmp1b, Chrdl1, Chrnb2, Chst11, Chsy1, CHURC1-FNTB, Cisd2, Cish, Cited2, Clca1, Clcn5,
Clcn7, Cldn18, Cldn8, Cldnd1, Clec1a, Clec3a, Clic5, Clmn, Cltc, Clybl, Cnih3, Cnksr2, Cnnm1, Cnot6l, Cnr1, Cnst, Cog3, Cog5, Col11a1, Col11a2, Col12a1, Col15a1, Col22a1, Col3a1, Col4a3,
Col4a5, Col5a2, Col6a3, Col8a2, Colec11, Colgalt2, Commd9, Coq5, Cpa6, Cpeb3, Cpeb4, Crabp1, Crat, Crbn, Creb1, Crebbp, Crebl2, Creg1, Crkl, Crppa, Cryba2, Csdc2, Csn2, Csnk1d, Csnk1g1,
Csnk2a1, Csrnp3, Csrp3, Cstf3, Ctcf, Ctdspl, Ctnnal1, Cul3, Cul5, Cux1, Cx3cr1, Cxcl12, CXORF38, Cyb5b, Cyb5r4, Cyfip2, Cyld, Cyp11b1, Cyp11b2, Cyp24a1, CYP2B6, CYP2C8, Cyp2s1, Cyth3, D5Ertd579e,
D630045J12Rik, Dab2, Dact1, Dact3, Dagla, Dand5, Dcaf12, Dcaf7, Dcdc5, Dclk1, Dcp2, Dcun1d1, Dcun1d5, Ddit4l, Ddr2, Ddx1, Ddx3x, Ddx3y, Denr, Deptor, Desi2, Dgcr2, Dgcr8, Dgkb, Dgkd,
Cit, Dhx40, Dido1, Disc1, Dlg2, Dlgap2, Dmtf1, Dmxl1, Dnah9, Dnai4, Dnaja2, Dnajb3, Dnajb4, Dnajc24, Dnajc27, Dnajc3, Dnajc5, Dnajc5b, Dnal1, Dnali1, Dock1, Dock3, Dock5, Dok5, Dok6,
Dph3, Dpp10, Dpp8, Dpysl2, Drp2, Dpysl3, Dsc2, Dscaml1, Dsg1a, Dsg2, Dsg4, Dtna, Dusp16, Dync1li2, Dzip1, E2f4, E2f6, Rho, Ebpl, Edil3, Edn2, Eea1, Eepd1, Egfl7, Egflam, Ehbp1,
Ehf, Ehmt1, Eif1ax, Eif1b, Eif2s1, Eif3c, EIF3CL, Elavl1, Ell2, Elmo2, Elovl2, Elovl6, Emc4, Emp2, Enah, Enam, Endod1, Enkur, Enpp3, Enpp4, Entpd7, Eogt, Epb41l3, Epb41l5, Epc2,
Epg5, Epha10, Epha4, Epha8, Ephx1, Epm2aip1, Drc3, Erap1, Erc2, Ereg, Erg, Erh, Eri1, Erlin1, Ermap, Ermn, Ern1, Ero1a, Ero1b, Espn, Esr1, Esyt2, Ets2, Etv6, Exo5,
Exph5, Ext2, F13a1, Fads2, Fads3, Faf2, Fam117b, Fam131a, Fam133b, Fam135b, Fam13a, Fam149a, Fam163a, Fam169a, Fam171b, Fam177a, Fam181b, Fam193a, Fam199x, Fam216b, Fam219a, Fam220a, Fam222a, Fam234b, Fam241a,
Fam76a, Fam76b, Fam8a1, Fan1, Far1, Fasl, Fat3, Fat4, Fbn1, Fbxl12, Fbxl18, Fbxo28, Fbxo32, Fbxo48, Fchsd2, Fcrl5, Fem1c, Ffar4, Fga, Fgd4, Fgf12, Fgf18, Fgf2, Fgfr2, Fhdc1,
Fhip2a, Fibin, Fiz1, Fktn, Flrt2, Fmn1, Fmnl3, Fmo2, Fndc3b, Fntb, Foxi1, Foxj2, Foxk1, Foxn2, Foxo1, Foxp2, Frmpd2, Frs2, Fry, Fsd1l, Fut4, Fut9, Fyttd1, Fzd4, G2e3,
Gab2, Gabra2, Gabra4, Gabrb2, Gabrb3, Gabre, Gabrg2, Gal3st3, Galnt7, Gan, Ganab, Gap43, Gas2, Gas7, Gata4, Gatad2b, Gbgt1, Gclc, Gcnt1, Gdap1, Gdap2, Gdpd4, Gfap, Gfi1, Gfra3,
Ggcx, Gigyf2, Gipc3, Gjc1, Glg1, Gli2, Gli3, Glipr2, Glp1r, Gls, Glt8d1, Gm20552, Gmip, Gnaq, Gnat1, Gng12, Gnptab, Gnrhr, Golga3, Golt1b, Gopc, Gosr2, Got2, Gpbp1, Gpr137c,
Gpr158, Gpr180, Gpr22, Gpr26, Gpr88, Gprasp2, Gprc5a, Gpsm2, Gpx3, Gramd4, Grb10, Grem2, Grhl2, Gria2, Grik1, Grik3, Grin2a, Grin3a, Grip2, Grk3, Grtp1, Gsg1l, Gspt1, Gstm5, Gtf2h5,
Gucd1, Gucy1a1, Gulp1, Gsr, Gypc, H2az2, Hadh, Hapln4, Harbi1, Hbp1, Hbs1l, Hcfc2, Hdac4, Hdac8, Heatr5a, Heca, Helz, Helz2, Henmt1, Herc4, Herpud1, Hey2, Hhat, Hhex, Hibadh,
Hipk2, Hmg20a, Hmgn2-ps1, Hnmt, Hnrnpa0, Hnrnpa2b1, Hnrnpu, Hook1, Hook3, Hoxb13, Hoxc13, Hoxc8, Hpd, Hpgd, Hpse2, Hras, Hs6st3, Hsd17b12, HSFY1, Hsfy2, Hspa13, Htatip2, Htr7, Hunk, Hycc2,
Iars1, Ice2, Icmt, Icos, Iffo2, Ifna14, Ifna2, Ifna4, Igdcc4, Igf2bp3, Igfbp5, Igsf5, Ikzf1, Ikzf2, Il13ra2, Il17a, Il1rap, Il7r, Ildr2, Impg2, Incenp, Inka2, Ino80d, Inpp4a, Inpp5f,
Insig1, Insm2, Ints11, Ints2, Ints4, Ints6, Ip6k3, Ipcef1, Ipmk, Ipo7, Iqce, Iqcj, Iqgap1, Irak2, Irs1, Itch, Itga2, Itga9, Itpr2, Itprip, Itpripl2, Iyd, Jade1, Jakmip3, Jazf1,
Jkamp, Jmy, Kank1, Kat6a, Katnbl1, Kbtbd3, Kbtbd6, Kbtbd8, Kcna1, Kcna7, Kcnab1, Kcnc1, Kcne3, Kcne5, Kcng3, Kcnj12, Kcnj5, Kcnk6, Kcnma1, Kcnq3, Kcns1, Kcns2, Kctd12, Kctd13, Kctd16,
Kctd20, Kctd6, Kctd7, Kctd9, Kdg4, Kdm3b, Kdm4c, Kdm5c, Kdm7a, Khdrbs1, KIAA0368, KIAA1147, KIAA1211, Kidins220, Kif18a, Kif1a, Kif21b, Kitl, Klf12, Klf3, Klhdc7a, Klhl23, Klhl24, Klhl25, Klhl28,
Klrg1, Kmo, Kpna1, Kpna4, Kras, Krt6a, Krtap24-1, KRTAP4-11, Krtap5-4, Ksr2, L3mbtl3, Lamb1, Lamtor1, Lamtor5, Laptm4b, Lats1, Lbh, Lcor, Ldaf1, Ldlrad2, Ldlrad4, Lemd3, Lepr, Lgals8, Lhfpl2,
Lifr, Lig4, LILRA3, Llgl1, Lman1, Lnx2, Lonp2, Lonrf1, Lpcat2, Lpgat1, Lpin2, Lpp, Lrat, Lrch1, Lrch2, Lrp12, Lrp3, Lrrc8c, Lrrc8d, Lrrfip1, Lrrk2, Lrrtm2, Lsm12, Lsm14a, Lsm5,
Luc7l3, Luzp1, Lyrm4, Lysmd3, Macc1, Mael, Magi3, Malt1, Mamdc4, Maml3, Manea, Map1b, Map1lc3a, Map2k4, Map2k5, Map2k6, Map3k13, Map3k2, Map4k4, Map6, Mapk9, Mapkap1, Marchf7, Marcks, Mark1,
Masp1, Mbd4, Mblac2, Mbnl1, Mbnl3, Mbtd1, Mbtps2, Mcc, Mcf2l, Mcl1, Mcmbp, Mcph1, Mdga2, Mecr, Med14, Med15, Med22, Mef2c, Megf6, Megf9, Meis1, Mep1a, Mettl8, Mex3c, Mfap3,
Mfap3l, Mff, Mfng, MFSD4B, Mfsd6, Mga, Mgp, Mia2, Mib1, Micu3, Mif4gd, Mims1, Mims2, Mindy2, Minpp1, Mipol1, Mitf, Mkln1, Mlec, Mllt3, Mllt6, Mlxip, Mlycd, Mmgt1, Mme,
Mmp16, Mms22l, Mmut, Moap1, Mob3b, Mocs1, Mon2, Mospd1, Mphosph6, Mphosph9, Mpig6b, Mpv17l, Mrap, Mro, Mrpl19, Mrpl45, Mrps25, Mrps9, Mrtfb, Ms4a1, MS4A6A, Ms4a8a, MSANTD3-TMEFF1, Msantd4, Msi2,
Mthfs, Mtm1, Mtmr3, Mtmr4, Mtmr9, Mtpap, Mtpn, Mtr, Mtus1, Mtus2, Mtx3, Mxd4, Mxra7, Mycbp, Myef2, Mylk4, Myo5b, Myo7a, Mysm1, Myzap, N4bp2l1, Naa15, Naa30, Naa38, Nacc1,
Naif1, Nalf2, Nampt, Napb, Naprt, Natd1, Nbea, Ncald, Ncbp3, Ncoa1, Ncoa4, Ndor1, Ndrg4, Ndst1, Ndufaf2, Nedd8, Nedd9, Nefl, Negr1, Nek4, Nek5, Nell2, Nemp2, Neto1, Neto2,
Neurl1a, Nexmif, Nfam1, Nfasc, Nfatc3, Nfe2l1, Nfe2l2, Nfib, Nfix, Nfkbib, Nfkbid, Nfyb, Nhlrc2, Nhs, Niban1, Nid1, Nin, Nipa1, Nlk, Nmd3, Nmnat2, Nmnat3, Nmt1, Nos1ap, Notch2,
Nova1, Nova2, Noxred1, Npat, Nphp1, Cnp, Npr1, Npr3, Nptx1, Npy2r, Nr3c2, Nr4a3, Nr5a2, Nras, Nrg3, Nrk, Nsa2, Nsd1, Nsd2, Nsdhl, Nsun2, Nt5e, Ntng1, Ntrk2, Ntrk3,
Nts, Ntsr2, Nudcd1, Nudt4, Nudt7, Numbl, Nus1, Nxpe3, Nxph2, Oat, Ocln, Ogg1, Ogt, Olfm3, Olfml2a, Onecut2, Opcml, Ormdl1, Osbpl10, Osbpl6, Osmr, Otud1, Otud4, Ovol2, Oxsr1,
P2rx1, Pa2g4, Pabir1, Pabpc4l, Pacs1, Pakap, Palld, Pank3, Panx1, Papolb, Pag1, Pappa, Paqr3, Paqr8, Pard3b, Parm1, Parp14, Parva, Pate2, Pate3, Pawr, Pax1, Pax6, Pax8, PBOV1, Pcdh10,
Pcdh15, Pcdh17, Pcdh18, Pcdh7, Pcgf3, Pcsk1, Pcsk2, Pdcd1lg2, Pdcd7, Pde10a, Pde1a, Pde3a, Pde4dip, Pde5a, Pde7a, Pdhb, Pdik1l, Pdk3, Pdlim5, Pdpk1, Pdzd2, Pdzk1ip1, Peg10, Peli2, Pemt,
Pfkfb2, Pgm2l1, Phactr1, Phc3, Pheta1, Phf13, Phf14, Phf20, Phf21b, Phf6, Phip, Phkb, Phtf2, Phyhipl, Pibf1, Pigp, Pigz, Pik3c2a, Pik3r1, Pik3r3, Pip4k2a, Pirt, Pithd1, Pja2, Pkhd1,
Pkia, Pkn2, Pkp2, Pla2g12b, Pla2r1, Plagl1, Plcxd3, Plekha3, Plekha6, Plpp2, Pls1, Plxna2, Plxna4, Pm20d2, Pml, Pmp2, PNLIPRP3, Podnl1, Pof1b, Polr1f, Polr2m, Polr3a, Pomgnt2, Popdc1, Pou2f1,
Pou3f2, Pou6f1, Ppargc1a, Ppargc1b, Pphln1, Ppm1a, Ppm1b, Ppm1e, Ppm1h, Ppp1r15b, Ppp1r16b, Ppp1r1b, Ppp1r3b, Ppp2r1b, Ppp2r2a, Ppp2r2c, Ppp3r1, Ppp4c, Ppp4r3b, Ppp4r4, Prc1, Prdm15, Prdm16, Prelp, Mbp,
Prkaa2, Prkacb, Prkag3, Prkca, Prkce, Pkd2, Prlr, Prmt3, Prom1, Proser1, Prpf40a, Prps2, Prr29, Prss23, Psd2, Psen2, Psmb2, Psme4, Psmg4, Psors1c2, Ptar1, Ptbp3, Ptchd1, Ptgdr2, Ptger2,
Ptger3, Ptgfr, Ptp4a1, Ptpn11, Ptpre, Ptprj, Pura, Purb, Pxmp4, Qki, Qrsl1, Qsox2, Rab11a, Rab11fip1, Rab11fip2, Rab11fip4, Rab22a, Rab23, Rab27b, Rab2a, Rab31, Rab36, Rab3gap1, Rab4a, Rab9b,
Rabl3, Rac2, Rad18, Rad50, Rad51d, Rag1, Rai1, Rala, Ralgps2, Ranbp2, Rap1gds1, Rapgef1, Rapgef6, Raph1, Rarb, Rasgrp1, Rasgrp3, Rassf1, Raver1, Rbm14, Rbm18, Rbm20, Rbm22, Rbm25, Rbm27,
Rbm33, Rbm7, Rbms1, Rbms3, Rbmx, Dsc1, Rcan1, Rcor1, Rcor3, Rdh16, Rdx, Reep1, Reep5, REG1A, REG1B, Reln, Ret, Rfxap, Rgl1, Rgs13, Rgs20, Rgs4, Rgs6, Rgs7bp, Rhag, Rhoq,
Rhou, Ric3, Ric8b, Rictor, Rimkla, Rimklb, Rims2, Rlim, Rnase13, RNASE7, Rnd3, Rnf11, Rnf111, Rnf114, Rnf121, Rnf169, Rnf2, Rnf213, Rnf40, Rnf8, Rock1, Ror1, Rora, Rpa1, Rpe, Rpl15,
Rpl22, Rpl37, Rprd2, Rps6ka3, Rras2, Rtf1, Rtkn2, Rtl4, Rtn4, Runx1, Runx1t1, Runx2, Rwdd3, Rybp, Ryr2, S100a9, Sacm1l, Samd5, Samd8, Samtor, Sapcd2, Sarnp, Sash3, Sat1, Saxo2,
Sbds, Sbf2, Sbno1, Sbspon, Scai, Scamp3, Scd1, Scfd1, Scn4a, Scnn1g, Scyl3, Sdc1, Sdf4, Sec14l2, Sec24c, Secisbp2l, Selenop, Selenot, Sema3d, Sema4a, Sema5a, Sema6d, Serinc3, Serinc5, Serpina5,
Serpinh1, Sestd1, Setbp1, Setd1b, Setd7, Sap130, Sfmbt2, Sfxn1, Sgcd, Sgcg, Sgpl1, Sgtb, Sh2d4b, Sh3gl2, Sh3glb1, Sh3glb2, Sh3kbp1, Sh3pxd2a, Sh3pxd2b, Sh3tc2, Shc3, She, Shisa3, Shisal1, Shroom3,
Sigmar1, Sike1, Sin3a, Sirt1, Sirt3, Skap2, Ski, Skida1, Slc12a6, Slc15a4, Slc16a12, Slc16a3, Slc17a6, Slc18a2, Slc18a3, Slc1a3, Slc1a4, Slc1a7, Slc22a23, Slc23a1, Slc25a17, Slc25a32, Slc25a44, Slc25a45, Slc26a11,
Slc26a2, Slc27a4, Slc29a3, Slc29a4, Slc2a5, Slc30a7, Slc31a1, Slc35a5, Slc35b4, Slc35e2, SLC35E2B, Slc35f1, Slc35f2, Slc35f5, Slc36a1, Slc38a7, Slc39a9, Slc43a2, Slc47a1, Slc4a10, Slc4a4, Slc4a7, Slc5a3, Slc5a7, Slc60a1,
Slc6a15, Slc6a17, Slc6a2, Slc6a20b, Slc6a4, Slc7a11, Slc7a2, Slc7a6, Slc8a1, Slc9a4, Slc9a6, SLCO1B1, SLCO1B3, Slmap, Smad2, Smad3, Smad4, Smad5, Smap2, Smarca2, Smc1a, Smc1b, Smcr8, Smg1, Smg5,
Smg6, Smim15, Smyd2, Snap23, Snap25, Snapc1, Snca, Snip1, Snn, Snrnp48, Snx18, Socs4, Sorbs1, Sorcs1, Sorcs3, Sorl1, Sos1, Sostdc1, Sowaha, Sox12, Sox13, Sox17, Sp3, Spart, Spata46,
Spata6, Spata6l, Spdya, Specc1, Spef2, Spin1, Spire1, Spock3, Spon1, Spred1, Spred2, Sprr1a, Sprr2b, Sprr2e, Sprr2f, Spry3, Sptssb, Srd5a2, Srek1, Srgap1, Srl, Srp72, Srpk1, Srpk2, Sspn,
Sstr1, St13, St18, ST20-MTHFS, St3gal1, St6gal2, St8sia1, St8sia2, St8sia4, Stam, Stard13, Stau1, Stc1, Steap2, Steap4, Stim1, Stimate, Stk3, Stk32b, Stk38, Stk4, Stmn2, Stn1, Stoml3, Strbp,
Stx11, Stx1b, Stx3, Stxbp1, Stxbp5, Stxbp5l, Sulf1, Sulf2, Susd5, Susd6, Sv2b, Svop, Syngr1, Synj1, Synj2bp, Syt10, Syt12, Syt13, Syt2, Syt9, Szrd1, Tab2, Tab3, Tac1, Tada2b,
Taf11, Taf5l, Taf7, Tagap, Tanc2, Tank, Taok1, Taok2, Tapt1, Tatdn2, Tbc1d9, Tbl1x, Tbl1xr1, Tcaim, Tcea3, Tdrd1, Polk, Tent5c, Tet3, Tfdp2, Tgfb2, Tgfbi, Tgfbrap1, Thap6, Thbd,
Thrb, Thtpa, Thy1, Timm22, Timm23, Timm8a1, Tiparp, Tirap, Tk2, Tlcd4, Tlcd5, Tldc2, Tle3, Tm4sf4, Tmc1, Tmed5, Tmeff1, Tmem106b, Tmem120b, Tmem121b, Tmem132b, Tmem135, Tmem174, Tmem215, Tmem220,
Tmem236, Tmem26, Tmem260, Tmem268, Tmem33, Tmem35b, Tmem59, Tmem86b, Tmem9, Tmem91, Tmem92, Tmem94, Tmf1, Tmod2, Tmpo, Tmprss11b, TMSB15B, Tmtc4, Tnfrsf19, Tnfsf15, Tnfsf4, Tnn, Tnni1, Tnrc6b, Tor2a,
Tox, Tox3, Tpd52l2, TPD52L3, Tpp2, Tppp, Tpr, Tprg1, Tra2a, TRABD2A, Traf6, Trappc1, Trappc10, Trhde, Trim35, Trim37, Trim59, Trim7, Trip13, Trmt10a, Trmt2b, Trmt9b, Trp53inp1, Trpm3, Tspan11,
Tspan18, Tspan7, Ttc33, Ttc39b, Ttc9, Ttll3, Tulp4, Tut7, TVP23C-CDRT4, Txlna, Txndc15, Txndc9, Tyw2, Uba6, Ube2d2a, Ube2d4, Ube2g1, Ube2k, Ube2ql1, Ube2w, Ubn2, Ubxn4, Uchl5, Uggt1, Uhmk1,
Umodl1, Unc119b, Unc13a, Unc5c, Upk1b, Uqcc1, Uqcrq, Ush1g, Usp27x, Usp31, Usp37, Usp49, Usp53, Usp9x, Utp15, Utp25, Utp3, Vamp4, Vamp7, Vangl1, Vcf1, Vdac1, Vezf1, Vgll3, Vhl,
Vipr1, Vipr2, Vma21, Vps13c, Vps26c, Vps37a, Vps53, Vsx1, Wac, Wasf2, Wipf3, Wnt16, Wrnip1, Wwc2, Xiap, Xkr8, Xpo5, Xpr1, Yaf2, Yap1, Yes1, Yod1, Ypel2, Ypel5, Ywhag,
Ywhaz, Zbed4, Zbtb11, Zbtb33, Zbtb37, Zbtb41, Zbtb44, Zbtb46, Zbtb47, Zc3h12c, Zc3h3, Zc3h4, Zcchc14, Zcchc9, Zdhhc17, Zdhhc3, Zdhhc7, Zeb2, Zfand1, Zfand5, Zfp14, Zfp24, Zfp276, Zfp30, Zfp319,
Zfp322a, Zfp326, Zfp382, Zfp46, Zfp512b, Zfp532, Zfp541, Zfp608, Zfp639, Zfp652, Zfp655, Zfp691, Zfp711, Zfp800, Zfp91, Zfr2, Zfyve1, Zfyve27, Zfyve9, Zic1, Zic4, Zkscan1, Zkscan3, Zkscan8, Zmat3,
Zmat4, Zmym2, Zmym4, ZNF248, ZNF35, ZNF449, ZNF544, ZNF644, ZNF648, Zpld1, Zscan26, Zswim7, Zxdb, Zxdc, Zzef1

Set: mmu-miR-468
